Organism: Homo sapiens
Source: Orphanet rare diseases and associated genes

Associated genes (1):
- BCO1 (beta-carotene oxygenase 1): disease-causing germline mutation(s) (loss of function), PMID:17951468

Disease: Hereditary hypercarotenemia and vitamin A deficiency
Hereditary hypercarotenemia and vitamin A deficiency is an extremely rare metabolic disorder characterized clinically by skin discoloration, elevated levels of carotene and low levels of vitamin A described in fewer than 5 patients to date.
Identifier: ORPHA:199285
Parent terms: is a Disorder of other vitamins and cofactors metabolism and transport
